Organism: Caenorhabditis elegans
Source: WormEnrichr library Anatomic Associations WormBase 2018
Set type: genes associated with an anatomical structure

Genes (31):
- asic-1 (Degenerin-like protein asic-1)
- atat-2 (Alpha-tubulin N-acetyltransferase 2)
- bas-1 (Aromatic-L-amino-acid decarboxylase)
- cam-1 (Tyrosine-protein kinase receptor cam-1)
- cat-1 (Major facilitator superfamily (MFS) profile domain-containing protein)
- cat-2 (Biopterin-dependent aromatic amino acid hydroxylase family profile domain-containing protein;Tyrosine 3-monooxygenase)
- ceh-20 (Homeobox protein ceh-20)
- ceh-40 (Homeobox protein ceh-40)
- che-7 (Innexin)
- daf-7 (Dauer larva development regulatory growth factor daf-7)
- dat-1 (Sodium-dependent dopamine transporter)
- dop-2 (Dopamine receptor 2)
- dyf-11 (TRAF3-interacting protein 1)
- egl-36 (Potassium voltage-gated channel protein egl-36)
- egl-43 (Zinc finger protein egl-43)
- exp-1 (Gamma-aminobutyric acid receptor exp-1)
- gpa-14 (Guanine nucleotide-binding protein alpha-14 subunit)
- hlh-13 (Helix-loop-helix protein 13)
- ida-1 (Receptor-type tyrosine-protein phosphatase-like ida-1)
- inx-7 (Innexin;Innexin-7)
- mapk-15 (Mitogen-activated protein kinase 15)
- mir-124 (ncRNA)
- ncr-1 (NPC intracellular cholesterol transporter 1 homolog 1)
- octr-1 (G-protein coupled receptors family 1 profile domain-containing protein)
- pdf-1 (Pigment dispersing factor homolog pdf-1)
- snf-3 (Sodium- and chloride-dependent betaine transporter)
- sulp-2 (STAS domain-containing protein)
- tsp-17 (Tetraspanin-17)
- tyra-3 (G-protein coupled receptors family 1 profile domain-containing protein)
- unc-103 (Cyclic nucleotide-binding domain-containing protein;Potassium voltage-gated channel unc-103)
- unc-9 (Innexin;Innexin unc-9)

Set: ADER(WBbt:0004007)
